Organism: Rattus norvegicus
Source: Gene Ontology annotations
Aspect: molecular function
Evidence codes: IDA direct assay; IEA electronic annotation; ISO sequence orthology

Genes annotated directly (5):
- Gba1 (glucosylceramidase beta 1): enables, IEA
- Gba2 (glucosylceramidase beta 2): enables, IEA
- Lct (lactase): enables, IDA (has input N-(hexadecanoyl)-beta-D-galactosylsphingosine) PMID:4752949; IDA (has input beta-D-galactosyl-(1<->1')-N-hexadecanoylsphinganine) PMID:4752949
- Gba3 (glucosylceramidase beta 3): enables, IEA; ISO
- Galc: enables, IEA; ISO

GO term: galactosylceramidase activity
Catalysis of the reaction: D-galactosyl-N-acylsphingosine + H2O = D-galactose + N-acylsphingosine.
Identifier: GO:0004336
Parent terms: is a glycosylceramidase activity
